GO term: long-chain fatty acid biosynthetic process
Species: Arabidopsis thaliana
Database: Gene Ontology annotations
Description: The chemical reactions and pathways resulting in the formation of a long-chain fatty acid. A long-chain fatty acid has an aliphatic tail containing 13 to 22 carbons.
Identifier: GO:0042759
Synonyms: long-chain fatty acid anabolism; long-chain fatty acid biosynthesis; long-chain fatty acid formation; long-chain fatty acid synthesis
Parent terms: is a long-chain fatty acid metabolic process; is a fatty acid biosynthetic process
Child terms with annotated genes: jasmonic acid biosynthetic process (27); (R)-2-hydroxy-alpha-linolenic acid biosynthetic process (2)
Aspect: biological process
Evidence codes: IBA biological aspect of ancestor; IMP mutant phenotype

Genes annotated directly (5):
- AT5G58980 (Neutral/alkaline non-lysosomal ceramidase): involved in, IBA
- AT2G38010 (Neutral/alkaline non-lysosomal ceramidase): involved in, IBA
- AT5G02890 (HXXXD-type acyl-transferase family protein): acts upstream of or within, IMP PMID:28184233
- AT1G07380 (Neutral/alkaline non-lysosomal ceramidase): involved in, IBA
- LOH2 (LAG1 homologue 2): acts upstream of or within, IMP PMID:21666002

Further genes annotated to more specific terms (29):
- DGL (alpha/beta-Hydrolases superfamily protein)
- ACX1 (acyl-CoA oxidase 1)
- LOX3 (lipoxygenase 3)
- SSI2 (Plant stearoyl-acyl-carrier-protein desaturase family protein)
- OPR3 (oxophytodienoate-reductase 3)
- DAD1 (alpha/beta-Hydrolases superfamily protein)
- OPR2 (12-oxophytodienoate reductase 2)
- AOC1 (allene oxide cyclase 1)
- AT1G61850 (phospholipase A I-like protein)
- AOC4 (allene oxide cyclase 4)
- AOS (allene oxide synthase)
- AT4G05160 (AMP-dependent synthetase and ligase family protein)
- LOX2 (lipoxygenase 2)
- AT4G08850 (Leucine-rich repeat receptor-like protein kinase family protein)
- OPCL1 (OPC-8:0 CoA ligase1)
- PKT3 (peroxisomal 3-ketoacyl-CoA thiolase 3)
- AT2G31690 (alpha/beta-Hydrolases superfamily protein)
- AT1G70480 (OBP32pep, putative (DUF220))
- AT5G63380 (AMP-dependent synthetase and ligase family protein)
- RD20 (Caleosin-related family protein)
- AIM1 (Enoyl-CoA hydratase/isomerase family)
- DOX1 (Peroxidase superfamily protein)
- AT5G44585 (uncharacterized protein)
- LOX6 (PLAT/LH2 domain-containing lipoxygenase family protein)
- AOC2 (allene oxide cyclase 2)
- AOC3 (allene oxide cyclase 3)
- LOX1 (lipoxygenase 1)
- LOX4 (PLAT/LH2 domain-containing lipoxygenase family protein)
- JMT (jasmonic acid carboxyl methyltransferase)
